Factor: MNX1 (motor neuron and pancreas homeobox 1)
Species: Homo sapiens
Database: GTRD 20.06
Method: at least one ChIP-seq meta-cluster of the factor in the promoter, -1000 to +100 bp from the transcription start site

Bound genes (11):
SLC6A13 CEROX1 IQGAP3 DGKA ZDHHC14 OCA2 RNU6-256P TRIM41 RNF41 FCMR MIR339
